Gene list: Nuclear speck
Species: Homo sapiens
Database: Enrichr library Jensen COMPARTMENTS
Set type: proteins located in a subcellular compartment
Resource: http://compartments.jensenlab.org/

Genes (194):
ABITRAM, ACIN1, AFF2, AGGF1, AKAP17A, AKAP8L, ALKBH5, ALYREF, APBB1, APEX1, ARL6IP4, ATOH8, ATPAF2, ATXN2L, BASP1, BCLAF1, CASC3, CBLL1, CBX4, CBY1, CCNL1, CDC5L, CDK12, CDK13, CHTOP,
CIRSR, CLK2, CLK3, COP1, CRNKL1, CSNK1A1, CTR9, CWC22, CXXC1, DDX39B, DDX3X, DDX42, DDX46, DGKQ, DUSP11, DYRK1A, EAF1, EAF2, EFTUD2, EIF4A3, EIF4ENIF1, ELL, EP400, EPAS1, FAM76B,
FTO, FYTTD1, GATAD2A, GATAD2B, GLI2, GLI3, GLIS2, GPATCH2, HIF1A, HIF3A, HIPK1, IFI16, KMT2E, LMNA, LUC7L2, LUC7L3, MAGOH, MAML1, MAML2, MAML3, MBD1, MECOM, MEF2C, MEOX2, METTL3,
NEK6, NOC3L, NONO, NRIP1, NSRP1, NUGGC, NXF1, NXT1, OGG1, PABPN1, PATL1, PDX1, PHF5A, PIAS1, PIAS2, PIAS3, PIN1, PIP5K1A, PLCB1, PLRG1, PNISR, PNN, POLDIP3, POU4F2, PPIG,
PPIH, PPP1CC, PPP1R8, PQBP1, PRKACA, PRPF18, PRPF19, PRPF3, PRPF31, PRPF4, PRPF40A, PRPF40B, PRPF6, PRPF8, PSKH1, PSME4, PSPC1, PYHIN1, RBM11, RBM14-RBM4, RBM15, RBM25, RBM27, RBM39, RBM4,
RBM8A, RCHY1, RING1, RNF34, RNPS1, RREB1, RSRC1, SAP18, SARNP, SART3, SCNM1, SETD1A, SETD1B, SF3A2, SF3A3, SF3B1, SLU7, SMC6, SMNDC1, SNRNP70, SON, SPOP, SPRTN, SRP54, SRRM1,
SRRM2, SRSF1, SRSF10, SRSF2, SRSF3, SRSF4, SRSF5, SRSF6, SRY, SUMO1, TCIM, TENM1, TFIP11, THAP7, THOC1, THOC2, THOC3, THOC6, THOC7, THRAP3, TIMM50, TOE1, TOPORS, TRIM22, TRIM69,
TUT1, U2AF1, U2AF1L4, U2AF2, VIRMA, WAC, WBP11, WBP4, WT1, WTAP, YLPM1, YTHDC1, ZBTB16, ZC3H13, ZC3H14, ZCCHC12, ZMIZ1, ZNF638, ZNF830
